# odorant adaptation variant

Organism: Caenorhabditis elegans
Source: WormBase phenotype annotations

Animals exhibit variations in the characteristic desensitization to a volatile organic chemo-attractive signal in a time-concentration dependent and reversible manner compared to control animals.

Genes whose perturbation gives this phenotype (16):
- adp-1: (allele) WB:WBVar00088389
- casy-1 (Calsyntenin C-terminal domain-containing protein;Secreted calsyntenin-1): (allele) WBPaper00031647
- cng-1 (Cyclic nucleotide-binding domain-containing protein): (allele) WBPaper00050048
- cng-3 (Cyclic nucleotide-binding domain-containing protein): (allele) WBPaper00050905
- daf-2 (Insulin-like receptor subunit beta;Protein kinase domain-containing protein;receptor protein-tyrosine kinase): (allele) WBPaper00041335
- gcy-28 (Receptor-type guanylate cyclase gcy-28): (allele) WBPaper00032215
- gpb-1 (Guanine nucleotide-binding protein subunit beta-1;WD_REPEATS_REGION domain-containing protein): (RNAi) WBPaper00032878
- gpc-1 (Guanine nucleotide-binding protein subunit gamma): (RNAi) WBPaper00032878
- nsy-1 (Mitogen-activated protein kinase kinase kinase nsy-1;mitogen-activated protein kinase kinase kinase): (allele) WBPaper00029060
- olrn-1 (G_PROTEIN_RECEP_F1_2 domain-containing protein): (allele) WBPaper00029060
- osm-9 (Ion transport domain-containing protein): (allele) WB:WBVar00090215
- pde-1 (Phosphodiesterase;putative 3',5'-cyclic phosphodiesterase pde-1): (allele) WBPaper00040753
- pde-2 (putative 3',5'-cyclic phosphodiesterase pde-2): (allele) WBPaper00040753
- pde-3 (Phosphodiesterase;putative 3',5'-cyclic phosphodiesterase pde-3): (allele) WBPaper00040753
- pde-5 (putative 3',5'-cyclic phosphodiesterase pde-5): (allele) WBPaper00040753
- slo-1 (BK channel;Calcium-activated potassium channel slo-1): (allele) WBPaper00029060

Identifier: WBPhenotype:0000203
Parent terms: is a odorant chemosensory response variant
